Organism: Mus musculus
Source: Gene Ontology annotations
Aspect: biological process
Evidence codes: IEA electronic annotation; ISO sequence orthology; ISS sequence or structural similarity

Genes annotated directly (6):
- Afg2a (AFG2 AAA ATPase homolog A): involved in, ISO
- Afg2b (AFG2 AAA ATPase homolog B): involved in, IEA; ISO
- Airim: involved in, IEA; ISO
- Cinp (cyclin dependent kinase 2 interacting protein): involved in, IEA; ISO
- Mettl18 (methyltransferase like 18): involved in, ISS; IEA; ISO
- Zfp574 (zinc finger protein 574): involved in, ISS; IEA; ISO

Further genes annotated to more specific terms (6):
Rbm10, Nudt16, Kat2b, Pten, Usp16, Cdkn2a

GO term: regulation of ribosome biogenesis
Any process that modulates the rate, frequency or extent of ribosome biogenesis. Ribosome biogenesis is the cellular process that results in the biosynthesis of constituent macromolecules, assembly, and arrangement of constituent parts of ribosome subunits.
Identifier: GO:0090069
Parent terms: is a regulation of cellular component biogenesis
Regulates: regulates ribosome biogenesis
Child terms with annotated genes: positive regulation of ribosome biogenesis (1); negative regulation of ribosome biogenesis (5)
